EMC2
Homo sapiens, miEAA, miRTarBase mature

microRNAs (16):
- hsa-miR-6514-3p
- hsa-miR-186-5p
- hsa-miR-6771-5p
- hsa-miR-4284
- hsa-miR-4310
- hsa-miR-5693
- hsa-miR-7157-5p
- hsa-miR-194-3p
- hsa-miR-425-3p
- hsa-miR-338-3p
- hsa-miR-7977
- hsa-miR-6746-5p
- hsa-miR-6811-3p
- hsa-miR-24-3p
- hsa-miR-214-5p
- hsa-miR-6847-3p
